Cell type: Natural killer cell, Intestine
Species: Homo sapiens
Database: CellMarker 2.0
Cell Ontology: CL:0000623
Papers: Single-Cell Analysis of Crohn's Disease Lesions Identifies a Pathogenic Cellular Module Associated with Resistance to Anti-TNF Therapy. Cell 2019 (PMID 31474370) | Early adaptation of colorectal cancer cells to the peritoneal cavity is associated with activation of ‘stemness’ programs and local inflammation. Clinical cancer research : an official journal of the American Association for 2020 (PMID 33257424) | Multidimensional molecular controls defining NK/ILC6 identity in cancers. Seminars in immunology 2020 (PMID 33272899) | Deep Analysis of the Peripheral Immune System in IBD Reveals New Insight in Disease Subtyping and Response to Monotherapy or Combination Therapy. Cellular and molecular gastroenterology and hepatology 2021 (PMID 33813036) | CD16+CD163+ monocytes traffic to sites of inflammation during necrotizing enterocolitis in premature infants. The Journal of experimental medicine 2021 (PMID 34269788) | The therapeutic and prognostic implications of immunobiology in colorectal cancer: a review. British journal of cancer 2021 (PMID 34302062) | CD127+ CD94+ innate lymphoid cells expressing granulysin and perforin are expanded in patients with Crohn's disease. Nature communications 2021 (PMID 34615883) | Stem-like intestinal Th17 cells give rise to pathogenic effector T cells during autoimmunity. Cell 2021 (PMID 34875227)
Tissue: Intestine
Condition: normal

Marker genes (8):
- NCAM1 (neural cell adhesion molecule 1): reported as CD56; experiment (PMID 33257424, 33813036, 34615883)
- ITGA2 (integrin subunit alpha 2): review (PMID 33272899)
- NK1.1: experiment (PMID 34875227)
- KIRS: experiment (PMID 34615883)
- IL2RB (interleukin 2 receptor subunit beta): reported as CD122; experiment (PMID 31474370)
- NKG2DLs: review (PMID 34302062)
- PTPRC (protein tyrosine phosphatase receptor type C): reported as CD45; experiment (PMID 34269788, 34875227)
- EOMES (eomesodermin): experiment (PMID 34615883)
